Halorhodospira halophila SL1: curated Gene Ontology annotations
Source: UniProt-GOA
Evidence codes: ISS sequence or structural similarity

glycerol kinase activity (molecular function, GO:0004370)
- glpK (Glycerol kinase): enables, ISS

glycerol metabolic process (biological process, GO:0006071)
- glpK: involved in, ISS
